HSF5 (Homo sapiens): relations recorded in curated interaction databases

HSF5 interacts with ACTN1 (IntAct/BioGRID) [PMID 25036637]; CCL8 (IntAct) [PMID 33179750]; PRNP (BioGRID) [PMID 36543142]; SAMHD1 (IntAct/BioGRID) [PMID 25036637]; ZRANB1 (BioGRID) [PMID 35944360].